milk ejection reflex
Rattus norvegicus, Gene Ontology annotations

A reflex that occurs in response to suckling, beginning with a nerve impulse from a receptor in the mammary gland and ending with the ejection of milk from the gland. Signaling never reaches a level of consciousness.

Identifier: GO:0060156
Synonyms: milk ejection
Parent terms: is a body fluid secretion; is a secretion by tissue; is a reflex; part of lactation
Aspect: biological process
Evidence codes: ISO sequence orthology

Genes annotated directly (2):
- Oxtr (oxytocin receptor): involved in, ISO
- Gja1 (gap junction protein, alpha 1): acts upstream of or within, ISO
